Set: nuclear stress granule
Species: Homo sapiens
Database: Harmonizome dataset COMPARTMENTS Text-mining Protein Localization Evidence Scores
Description: A dense aggregation in the nucleus composed of proteins and RNAs that appear when the cell is under stress. (Gene Ontology, GO_0097165)
Set type: cellular component
Association: protein-cellular component associations from automated text-mining of biomedical literature
Measurement: association by text-mining

Genes (13):
HSF1, HSF2, BYSL, SRSF9, SRSF1, RRM2, KHDRBS1, SUMO3, SUMO2, TIA1, HNRNPA1, SRSF2, HSPA4
